GO term: carbon-nitrogen ligase activity, with glutamine as amido-N-donor
Species: Caenorhabditis elegans
Database: Gene Ontology annotations
Description: Catalysis of the transfer of the amide nitrogen of glutamine to a substrate. Usually composed of two subunits or domains, one that first hydrolyzes glutamine, and then transfers the resulting ammonia to the second subunit (or domain), where it acts as a source of nitrogen.
Identifier: GO:0016884
Parent terms: is a ligase activity, forming carbon-nitrogen bonds
Child terms with annotated genes: GMP synthase (glutamine-hydrolyzing) activity (1); NAD+ synthase (glutamine-hydrolyzing) activity (1); asparagine synthase (glutamine-hydrolyzing) activity (2); carbamoyl-phosphate synthase (glutamine-hydrolyzing) activity (1); phosphoribosylformylglycinamidine synthase activity (1); glutaminyl-tRNA synthase (glutamine-hydrolyzing) activity (2)
Aspect: molecular function
Evidence codes: IEA electronic annotation

Genes annotated directly (1):
- C39B5.6 (Glutamyl-tRNA(Gln) amidotransferase subunit B, mitochondrial): enables, IEA

Further genes annotated to more specific terms (7):
asns-1 asns-2 gmps-1 pfas-1 pyr-1 qns-1 Y41D4A.6
